Transcription factor: ZNF253 (zinc finger protein 253)
Species: Homo sapiens
Database: ChEA3 tissue library, liver
Content: genes co-expressed with the factor in samples of this tissue

Co-expressed genes (300):
ZNF737, ZNF626, ZNF260, ZNF708, ZNF138, ZNF234, ZNF283, INIP, ZNF91, ZNF90, AVL9, ZNF347, ZNF43, ZNF225, ZNF791, ZNF714, TMEM170A, THAP6, ZNF595, ZNF701, ZFP14, ZNF766, ZNF430, PPM1D, ZNF620,
ZNF254, ZNF793, ZNF606, ATF7IP, ZNF829, ZNF506, ZNF431, ZNF235, BRWD1, ZNF85, ZNF880, TBCCD1, ZFP30, ZNF776, ZNF790, ZNF468, ZNF738, ZNF28, ZNF681, ZSCAN12, ZFP82, VTA1, ZNF429, ZNF92, ZNF486,
ZNF836, TMEM106B, LATS1, ZNF382, DRAXIN, ZNF808, ZNF585A, ZNF180, ZNF644, HAUS3, ZNF649, ZNF226, KLHL28, ZNF713, MTF2, ZNF726, TMEM68, MRPL42, AC010886.2, ALG6, PCDHA9, ZNF555, ZNF565, CRLF3, APPBP2,
TYW5, MRTFB, ZNF8, ZNF426, ZNF611, METTL2A, ZNF724, ZNF136, ZFP3, GMCL1, POTEKP, GDAP2, ZNF93, HYLS1, SENP7, ZNF101, MED13, ZNF107, RNF38, ZNF528, SRP9, ACTR6, ZNF610, PCBD2, ZNF551,
ZNF420, ZNF440, ANKMY2, DGKB, ZNF669, ZNF567, C9orf85, ZSCAN16, ZNF721, ZNF554, FANCF, ZNF568, ZNF321P, ZNF100, ZNF350, MBD5, LNPEP, ZNF600, FZD3, ZBTB3, TMEM41A, ZNG1A, MAPKAPK5, ZNF559, SLC60A2,
RP11-648O15.1, CHD9, RALGPS1, BPTF, ZNF484, POFUT3, SCAI, ZNF14, SMU1, ZNF782, ZNF480, RPS6KA5, SLC52A1, ZNF492, POF1B, ZNF443, MRPS17P1, SHPRH, ZNF625, ZNF792, ZSCAN26, AC073551.1, ZNF665, ZNF548, KRABD2,
IZUMO2, ZNF257, SCRN3, ZZZ3, ZNF844, KRABD5, HERPUD2, NME7, RP11-255H23.2, BAZ2B, ZNG1B, ANKRD36, EXOSC3P1, FUT2, INPP4B, VPS4B, PWWP2A, AP1S3, TERF1, MIGA1, NBN, AC009967.3, AL353898.1, TSNAX, PHC3,
AL354828.2, ZNF441, POU5F1B, RNF141, KIAA1958, ZNF45, AGR3, RP11-280O24.3, LRRFIP1P1, USP33, CTD-2245F17.3, TEFM, ZNF682, ZNF227, DUSP11, LY75, ZNF184, RP11-364L4.1, ZNF230, ZFP62, RP11-307A17.2, RSPH3, MANSC1, ZNF292, ICA1L,
KMT2C, METTL2B, LRRC36, OR7D2, ATP1A4, CBLL1, ALG13, TPM3P9, AGO3, HSPD1P6, ZNF799, E2F3P2, SMG1P5, STK3, MLANA, ARID2, TRAF6, SYTL2, ZNF678, BCL2L14, RP11-277I20.2, CFAP97D1, KB-1396H2.2, SMAD2, ZNF627,
TLL2, ACVR2B, TRMT10B, ZNF772, CNOT4, SANBR, RCN2, BCL2L15, ZNF69, C17orf75, ABITRAM, CNOT7, DNAJA1P3, RSPRY1, H3-5, NIPBL, ZNF264, RP11-390M11.1, PIAS1, TMEM184C, TADA1, AC110926.4, LRRC57, EYS, GSTCD,
NUP35, SP3, CHMP4C, ASTN2, ZBTB25, VAV3, HCAR1, ZNF461, SLC9A2, RP11-124D2.7, UBE2V2, RALGAPA1, PKN2, CEP112, VPS13B, UTRN, ZNF846, MAGI3, ORC4, ZNF571, TMEM182, ZNF510, SLC17A7, RP11-362F19.2, HNRNPA1P14,
ZNF660, GUSBP3, ZNF329, UQCRHL, RP11-1264N5.1, QRSL1, CTB-102L5.4, DNAJC24, GK5, RPS6KB1, MPPED2, ZNF585B, MAP2K4, TBCK, RESF1, OR5B21, NCBP1, ANKRA2, TSPYL4, PLA2G10, CCDC186, TET2, NUDT19, ERN2, DNAH14
